Disease: maturity-onset diabetes of the young type 4
Species: Xenopus tropicalis
Database: Alliance of Genome Resources disease annotations
Description: A maturity-onset diabetes of the young that has material basis in mutation in the PDX1 gene on chromosome 13q12.2.
Identifier: DOID:0111103
Synonyms: maturity-onset diabetes of the young 4; maturity-onset diabetes of the young, type IV; MODY4; MODY, type 4
Parent terms: is a maturity-onset diabetes of the young
Evidence codes: IEA electronic annotation

Associated genes (1):
- pdx1 (pancreatic and duodenal homeobox 1): implicated via orthology, IEA based on PDX1 (Hsa), Pdx1 (Mmu)
